# autosomal recessive nonsyndromic deafness 4

Organism: Mus musculus
Source: Rat Genome Database disease ontology annotations
Evidence codes: IMP mutant phenotype; ISO sequence orthology

An autosomal recessive nonsyndromic deafness that has material basis in mutation in the SLC26A4 gene on chromosome 7q22.

Genes annotated directly (8):
- Pax3 (paired box 3): ISO from ClinVar PMID:25741868
- Lmna (lamin A): ISO from ClinVar PMID:21465660; ISO from ClinVar PMID:24033266
- Slc26a4 (solute carrier family 26, member 4): IMP PMID:21965328; ISO from OMIM; ISO from ClinVar PMID:10190331; 6 more
- Myo7a (myosin VIIA): ISO from ClinVar PMID:24033266
- Otog (otogelin): ISO from ClinVar PMID:25741868
- Kcnj10 (potassium inwardly-rectifying channel, subfamily J, member 10): ISO from OMIM; ISO from ClinVar PMID:19289823
- Foxi1 (forkhead box I1): ISO from OMIM; ISO from ClinVar PMID:20809947
- Ceacam16 (CEA cell adhesion molecule 16): ISO from ClinVar PMID:25741868

Identifier: DOID:0110498
Synonyms: autosomal recessive deafness 4; AUTOSOMAL RECESSIVE NONSYNDROMIC HEARING LOSS 4; DFNB4; ENLARGED VESTIBULAR AQUEDUCT SYNDROME; FOXI1-RELATED CONDITION; neurosensory nonsyndromic recessive deafness 4
Parent terms: is a enlarged vestibular aqueduct; is a autosomal recessive nonsyndromic deafness
